# VENTX (VENT homeobox)

Organism: Homo sapiens
Source: ChEA3 tissue library, skin
Content: genes co-expressed with the factor in samples of this tissue

Co-expressed genes (300):
AC110926.4 CEACAM22P NLRP12 RPS6P20 AC016712.1 ATP1A4 SPIB IZUMO2 MEFV SCIMP RP11-229P13.2 SVOP MRPS17P1 PRAM1 BCL2L15 MYT1L PDCD6IPP2 CYP3A43 ZIM3 TMEM266 CTD-2521M24.4 FRRS1L HAMP MTCO1P25 RP11-566K19.12
AC156455.2 CYP1A2 ABHD1 CFAP97D1 PSPN STMND1 RP11-586D19.1 SLC26A8 AP006285.1 AP006285.2 TCF23 RP11-58E21.1 TMEM105 ASB18 LILRA2 SLC13A5 NPFFR1 ZNF713 PTCHD1 NCMAP F2RL3 FFAR4 CCDC198 MSANTD1 YWHAQP5
CLNK DAND5 KCTD19 POLN CDC20B NOS2P3 LINC03042 FCRL2 BNIP3P28 IZUMO1 RP11-809N15.3 SULT2A1 RP11-124D2.7 DNAJC5B KCNG4 TERB1 USHBP1 HMGB1P39 ZNF835 ANKRD62 RHBG ADGRD2 WDR97 CTRC AARD
MOBP C5AR2 PLEKHD1 SLIRP-OT1 PBOV1 TLR10 CTC-281F24.3 SCN3B GP2 BEND2 SIGLEC11 KCNK3 BSND ZNF620 LGSN CATSPERG TPTE2P2 IL12RB1 SRARP ACOXL APOC1P1 SLC52A1 PDE4C LILRB1 CDH18
GTF2IP7 ZNF556 HCAR1 DGKB VENTXP4 DRAXIN IYD AMD1P4 MTND4P30 MDS2 C2orf92 RP11-169L17.3 VSIG1 CABP4 EIF3EP2 ZNF674 TMPRSS11BNL MORN3 CATIP OTUD6A SAG MKRN9P PRND ZNF382 SLC36A2
FRMPD3 NUGGC AC111200.2 TTC16 FCAR PDE6B RP11-77H9.1 NR5A2 PDZD7 ATP6V0D2 CTB-167G5.6 NAP1L6P RP11-310N16.1 FBXW10 TMEM213 PMCHL1 PRR27 CFAP74 RP11-333E13.4 SPMIP5 SLAMF6 ONECUT3 PNLIPRP1 EXD1 LILRA6
C1orf167 IL10 CYP17A1 AGBL4 CTCFL ZNF969P RBM22P2 AC010886.2 C5AR1 LY9 AC074019.2 RP11-339B9.1 RP11-270M14.1 RSPH10B2 BNIP3P37 RP11-624J6.2 ZNF486 NYAP2 TMEM78 MRLN SLC11A1 ZBTB8B SLC28A2 ZNF785 ACBD7
PLA2G2C ACTG1P9 RP11-307A17.2 AC009967.3 PPP5D1P WNT9B TMEM145 RP11-480I12.9 HRH4 CCNB3P1 ARL11 PTGES3L ZNF396 TLCD3B DIRAS2 RP11-804M7.1 FAM153CP RP11-15G8.1 AL360294.1 ZNF385C SIGLEC8 RP11-346I3.2 CMB9-22P13.1 GSTT4 ZFR2
ADRA1A SCN11A CA5A DACT3 ABCC6 TRIM73 RP11-231P20.2 OLA1P2 CHST6 TMEM169 KCNA7 CRX DFFB ST18 CTC-543D15.1 AL354828.2 ELOCP33 PRSS40A CASP16P KIF6 AC073065.3 AL354828.1 ZNF554 DHODH ATCAY
SLC19A4P SMIM31 ZNF283 CRIPTO3 RP11-1016B18.1 TAS2R4 Z97634.3 TMEM239 AC012454.4 KLB AL353898.1 AC019109.1 AGXT AC105339.1 LRRC37A9P RP11-153I24.5 CDH17 WDR31 CD22 SNTG1 AC005176.2 ZNF843 RP11-597G23.1 CTB-134H23.3 LRRC74B
UPB1 ADGRG2 CDH7 LRRD1 MYCBPAP CGAS ZNF169 WBP2NL CRTAM CREG2 CD300LG CFAP92 RP11-44F14.1 A1BG RPLP0P2 SYT5 FER1L5 KCNE1 PCDH11Y SLC36A3 FBXW12 FUT6 SLC51A NR1I3 CCDC27
RPL29P25 MISO1 TMEM130 LRMDA RASGRP3 NMUR1 HSD17B13 KRTAP9-6 OR51E2 IAPP ZNF665 ADAM29 TSLIG3C TVP23C AC008132.13 SEC14L4 PNLIPP1 RP11-23E10.4 ABCC13 PRR19 RP11-483G21.3 RP3-499B10.3 CCDC62 HMGB1P8 LAIR1
